SLC22A23 (Homo sapiens): relations recorded in curated interaction databases

SLC22A23 interacts with ADAM33 (BioGRID) [PMID 32296183]; ADIPOQ (IntAct/BioGRID) [PMID 32296183]; ATP6V0D1 (IntAct/BioGRID) [PMID 28514442, 33961781]; BMP4 (IntAct/BioGRID) [PMID 28514442, 33961781]; CBLIF (IntAct/BioGRID) [PMID 32296183]; CLCA4 (BioGRID) [PMID 32296183]; CLEC2D (IntAct/BioGRID) [PMID 28514442, 33961781]; CLN6 (IntAct/BioGRID) [PMID 32296183]; CNIH1 (IntAct/BioGRID) [PMID 32296183]; DLK2 (IntAct/BioGRID) [PMID 28514442]; DOC2A (BioGRID) [PMID 33961781]; DSCC1 (IntAct/BioGRID) [PMID 28514442, 33961781]; ERMP1 (IntAct/BioGRID) [PMID 32296183]; HNRNPL (BioGRID) [PMID 28611215]; KPRP (IntAct/BioGRID) [PMID 28514442, 33961781]; KRTAP1-3 (IntAct/BioGRID) [PMID 32296183]; KRTAP10-8 (IntAct/BioGRID) [PMID 25416956]; KRTAP5-9 (IntAct/BioGRID) [PMID 25416956]; KRTCAP3 (BioGRID) [PMID 33961781]; LGALS8 (IntAct/BioGRID) [PMID 26186194, 28514442, 33961781]; LRRC55 (BioGRID) [PMID 33961781]; MEOX2 (BioGRID) [PMID 32296183]; MVK (BioGRID) [PMID 33961781]; NOTCH2NLA (IntAct/BioGRID) [PMID 25416956, 31515488]; OLFM4 (IntAct/BioGRID) [PMID 32296183].
SLC22A23 interacts with PAXBP1 (IntAct/BioGRID) [PMID 28514442, 33961781]; PSMA3 (BioGRID) [PMID 25416956]; PTTG1IP (IntAct/BioGRID) [PMID 32296183]; SIRT2 (IntAct/BioGRID) [PMID 28514442, 33961781]; TAX1BP1 (IntAct/BioGRID) [PMID 28514442, 33961781]; TNFRSF10C (BioGRID) [PMID 33961781]; UBAC2 (BioGRID) [PMID 33961781]; UPK2 (IntAct/BioGRID) [PMID 32296183]; WFDC2 (IntAct/BioGRID) [PMID 32296183].